microRNA set: gap junction channel activity involved in cardiac conduction electrical coupling (GO:0086075)
Species: Mus musculus
Database: miEAA, GO Annotations indirect mature

microRNAs (18):
- mmu-miR-467f
- mmu-miR-466q
- mmu-miR-324-3p
- mmu-miR-7b-5p
- mmu-miR-206-3p
- mmu-miR-7212-3p
- mmu-miR-425-5p
- mmu-miR-1a-3p
- mmu-miR-222-3p
- mmu-miR-144-3p
- mmu-miR-672-3p
- mmu-miR-503-3p
- mmu-miR-8118
- mmu-miR-181a-5p
- mmu-miR-16-1-3p
- mmu-miR-19b-3p
- mmu-miR-669c-3p
- mmu-miR-466f-3p
